Disease: proximal symphalangism 2
Species: Danio rerio
Database: Alliance of Genome Resources disease annotations
Description: A proximal symphalangism that is characterized by absence of the cuboid bone and lack of shortness of the first and fifth metacarpal bones, and the presence of distal interphalangeal joint fusions and flat feet and that has material basis in heterozygous mutation in the GDF5 gene on chromosome 20q11.
Identifier: DOID:0080788
Synonyms: proximal symphalangism, 1B; SYM1B
Parent terms: is a proximal symphalangism
Evidence codes: IEA electronic annotation

Associated genes (1):
- gdf5 (growth differentiation factor 5): implicated via orthology, IEA based on GDF5 (Hsa)
